MATK (megakaryocyte-associated tyrosine kinase)
Homo sapiens, KEA3, GTEx.coexp library

Content: genes co-expressed with the kinase across GTEx samples

Co-expressed genes (300):
ABHD17A, ABHD8, ABR, ADAP1, ADGRA1, ADGRB1, ADGRB2, AJAP1, AK5, ALKBH6, AMPD2, ANKRD13D, ARF3, ARL4C, ARNT2, ASPNAT, ASTN1, ATCAY, ATP2B1-AS1, ATP6V0C, ATXN7L3, B3GAT1, BAIAP2-DT, BASP1, BBLN,
BID, BRINP1, BRINP2, BRSK1, BTBD9, C11orf87, C1QL2, C2CD2L, C2orf80, CA11, CABP1, CACNG3, CACNG7, CACNG8, CALM3, CAMK1D, CAMK1G, CAMK2A, CAMK2N1, CARMIL2, CASKIN1, CCDC85B, CCK, CCM2, CD160,
CD244, CD247, CD3E, CD40LG, CD5, CD6, CD7, CD96, CDH9, CDK5, CDK5R1, CDK5R2, CDKN2D, CELF5, CEND1, CHN1, CHRM1, CHRNB2, CHST1, CHST11, CIDECP1, CLEC2L, COL26A1, CPLX1, CPNE6,
CRACDL, CREG2, CSPG5, CTNNA2, CTNND2, CTSW, CTXN1, CYFIP2, CYRIA, DACH2, DEAF1, DENND1A, DGKZ, DLG2, DLG4, DLGAP2, DLGAP3, DLL3, DMTN, DOK2, DPF1, DRAXIN, EIPR1, ELFN2, ENTREP2,
EVL, FAIM2, FAM81A, FASLG, FBXL16, FBXO41, FCHO1, FCRL6, FDX2, FEZF2, FKBP1B, FMNL1, FOXG1, FSD1, FXYD7, GABRA2, GDAP1L1, GNB1, GNG3, GNLY, GRIA3, GRIK4, GRIN1, GRIN2B, GRM7,
GSK3A, GUK1, GZMA, GZMB, GZMH, GZMM, HAR1B, HCST, HSD11B1L, ICAM5, IDS, IL12RB1, IQSEC1, ITPK1, ITPKA, JAKMIP1, JPH3, KBTBD11, KCNAB2, KCNF1, KCNH3, KCNJ4, KCNK4, KCNN1, KCNQ3,
KCTD16, KIAA0319, KIF1A, KIF21B, KIF3C, KIF5A, KIR3DL2, KLF16, KLRB1, KLRC2, KLRC3, KLRD1, KLRF1, KLRG1, KLRK1, LAGE3, LASP1NB, LHX2, LIM2, LIMK1, LIN28B-AS1, LINC00298, LINC00299, LINC01122, LINC02481,
LINGO1, LMTK3, LRFN1, LRFN2, LRRC4, LRRC4B, LYSMD2, MAP1A, MAP3K10, MAP4K2, MAPK3, MAST3, MCF2L2, MGAT5B, MMP17, MPPED1, MYPOP, NAGPA, NANOS3, NCAN, NCR3, NCS1, NECAB2, NETO1, NKG7,
NLGN3, NRG3, NRGN, NRSN1, NSMF, NTNG2, OLFM1, OTUB1, OTUD5, PACSIN1, PALM, PANX2, PCED1B-AS1, PDZD4, PHACTR1, PHF24, PIN1, PITPNC1, PITPNM1, PLPPR2, PLPPR3, PLPPR5, PNMA8B, PPP1R16B, PPP1R9B,
PPP2R2B, PPP3R1, PRF1, PRKAR1B, PRKCB, PRKCG, PRR7, PRXL2B, PSD, PTPRD-DT, PYHIN1, RAB11FIP4, RAB39B, RAB3A, RAB4B, RAB6B, RAPGEF4, RASGEF1A, RASL10A, RELL2, RIMS4, RNF175, RNF208, RTN3, RUNDC3A,
S1PR5, SAMD3, SEMA6B, SEPTIN3, SEPTIN5, SERP2, SGTB, SH2D2A, SH2D5, SHANK1, SHISA7, SIRPA, SLA2, SLC1A2, SLC2A6, SMIM45, SNAI3-AS1, SNCA, SNN, SNPH, SNTG1, SNX10, SNX32, STK32C, STMN3,
SULT4A1, SYN1, SYT5, TAFA1, TAGLN3, TBX21, TESPA1, TFPT, THEMIS, TMEM132D, TMEM160, TMEM170B, TMEM271, TMIGD2, TRPM2, TSPOAP1, UBE2M, VXN, WBP2, WNT1, WNT10B, WNT7A, XCL2, ZAP70, ZNF831
